Organism: Xenopus laevis
Source: Gene Ontology annotations
Aspect: cellular component
Evidence codes: ISS sequence or structural similarity

Genes annotated directly (1):
- donson.L (downstream neighbor of SON L homeolog): part of, ISS

Further genes annotated to more specific terms (10):
- pold1.L (polymerase (DNA directed), delta 1, catalytic subunit L homeolog)
- pola1.S (polymerase (DNA directed), alpha 1, catalytic subunit S homeolog)
- rpa1.L (replication protein A1 L homeolog)
- xpa.L (xeroderma pigmentosum, complementation group A L homeolog)
- rpa2.S (replication protein A2 S homeolog)
- pold3.L (polymerase (DNA-directed), delta 3, accessory subunit L homeolog)
- rpa2.L (replication protein A2 L homeolog)
- prim2.S (DNA primase subunit 2 S homeolog)
- pold2.L (polymerase (DNA directed), delta 2, accessory subunit L homeolog)
- prim1.S (DNA primase subunit 1 S homeolog)

GO term: replisome
A multi-component enzymatic machine at the replication fork which mediates DNA replication. Includes DNA primase, one or more DNA polymerases, DNA helicases, and other proteins.
Identifier: GO:0030894
Parent terms: is a protein-DNA complex; part of replication fork
Child terms with annotated genes: nuclear replisome (10)
